Organism: Homo sapiens
Source: miEAA, miRTarBase mature

microRNAs (1):
- hsa-miR-335-5p

microRNA set: FAM131C
